Organism: Homo sapiens
Source: Harmonizome dataset GO Biological Process Annotations
Set type: biological process
Association: gene-biological process associations from curated gene annotations
Measurement: association by literature curation

Genes (32):
CTNNA1 FGF10 GDNF FYN MCL1 IL7 EYA1 TNF CSF2 TERT MAP2K5 BCL2L1 BCL2L10 IL1B CX3CR1 SNAI2 STRADB BCL2 ZC3HC1 ELAPOR1 CX3CL1 UNC5B PF4 GATA1 COL2A1
AKT1 RIPK1 IFI6 MAPK7 GAS1 IL1A GFRAL

Set: negative regulation of extrinsic apoptotic signaling pathway in absence of ligand
Any process that stops, prevents or reduces the frequency, rate or extent of extrinsic apoptotic signaling pathway in absence of ligand. (Gene Ontology, GO_2001240)
Link: http://amigo.geneontology.org/amigo/term/GO:2001240
